# taste bud development (GO:0061193)

Organism: Mus musculus
Source: miEAA, GO Annotations indirect mature

microRNAs (18):
mmu-miR-3082-5p, mmu-miR-804, mmu-let-7d-5p, mmu-miR-381-3p, mmu-miR-30d-5p, mmu-miR-1195, mmu-miR-5101, mmu-miR-665-3p, mmu-miR-495-3p, mmu-miR-452-5p, mmu-miR-759, mmu-miR-124-3p, mmu-miR-1a-3p, mmu-miR-3089-5p, mmu-miR-34b-5p, mmu-miR-539-5p, mmu-miR-206-3p, mmu-miR-30a-5p
